Cebuella pygmaea: curated Gene Ontology annotations
Source: UniProt-GOA
Evidence codes: ISS sequence or structural similarity

activation of innate immune response (biological process, GO:0002218)
- TRIM5 (Tripartite motif-containing protein 5): involved in, ISS

melanin biosynthetic process (biological process, GO:0042438)
- ASIP (Agouti-signaling protein): involved in, ISS

negative regulation of adenylate cyclase-activating G protein-coupled receptor signaling pathway (biological process, GO:0106072)
- ASIP: involved in, ISS

positive regulation of MAPK cascade (biological process, GO:0043410)
- TRIM5: involved in, ISS

positive regulation of canonical NF-kappaB signal transduction (biological process, GO:0043123)
- TRIM5: involved in, ISS

protein K63-linked ubiquitination (biological process, GO:0070534)
- TRIM5: involved in, ISS

regulation of lipopolysaccharide-mediated signaling pathway (biological process, GO:0031664)
- TRIM5: involved in, ISS

P-body (cellular component, GO:0000932)
- TRIM5: located in, ISS

cytoplasm (cellular component, GO:0005737)
- TRIM5: located in, ISS

cytoplasmic ribonucleoprotein granule (cellular component, GO:0036464)
- TRIM5: located in, ISS

extracellular region (cellular component, GO:0005576)
- ASIP: located in, ISS

mitochondrial inner membrane (cellular component, GO:0005743)
- COX5A (Cytochrome c oxidase subunit 5A, mitochondrial): located in, ISS

nucleus (cellular component, GO:0005634)
- TRIM5: located in, ISS

plasma membrane (cellular component, GO:0005886)
- MC1R (Melanocyte-stimulating hormone receptor): located in, ISS

pattern recognition receptor activity (molecular function, GO:0038187)
- TRIM5: enables, ISS

receptor antagonist activity (molecular function, GO:0048019)
- ASIP: enables, ISS

type 1 melanocortin receptor binding (molecular function, GO:0070996)
- ASIP: enables, ISS

ubiquitin-protein transferase activity (molecular function, GO:0004842)
- TRIM5: enables, ISS
